ubiquitin protein ligase activity
Candidozyma auris, Gene Ontology annotations

Catalysis of the transfer of ubiquitin to a substrate protein via the reaction X-ubiquitin + S = X + S-ubiquitin, where X is either an E2 or E3 enzyme, the X-ubiquitin linkage is a thioester bond, and the S-ubiquitin linkage is an amide bond: an isopeptide bond between the C-terminal glycine of ubiquitin and the epsilon-amino group of lysine residues in the substrate or, in the linear extension of ubiquitin chains, a peptide bond the between the C-terminal glycine and N-terminal methionine of ubiquitin residues.

Identifier: GO:0061630
Synonyms: protein ubiquitination activity; ubiquitin ligase activity
Parent terms: is a ubiquitin-protein transferase activity; is a ubiquitin-like protein ligase activity
Child terms with annotated genes: ubiquitin-ubiquitin ligase activity (1); histone ubiquitin ligase activity (1)
Aspect: molecular function
Evidence codes: IEA electronic annotation

Genes annotated directly: enables, IEA (15):
- B9J08_000437
- B9J08_001414
- B9J08_001914
- B9J08_002197
- B9J08_002341
- B9J08_002369
- B9J08_002736
- B9J08_003574
- B9J08_003689
- B9J08_004307
- B9J08_004419
- B9J08_005477
- B9J08_005506
- RAD18 (E3 ubiquitin-protein ligase RAD18)
- UBR2

Further genes annotated to more specific terms (1):
CJI97_001821
